Organism: Homo sapiens
Source: Harmonizome dataset COMPARTMENTS Text-mining Protein Localization Evidence Scores
Set type: cellular component
Association: protein-cellular component associations from automated text-mining of biomedical literature
Measurement: association by text-mining

Genes (28):
- LGI1 (leucine rich glioma inactivated 1)
- CNTNAP2 (contactin associated protein 2)
- KCNE1 (potassium voltage-gated channel subfamily E regulatory subunit 1)
- KCNQ1 (potassium voltage-gated channel subfamily Q member 1)
- KCNT1 (potassium sodium-activated channel subfamily T member 1)
- GAD2 (glutamate decarboxylase 2)
- DPYSL5 (dihydropyrimidinase like 5)
- PNMA2 (PNMA family member 2)
- CNTN2 (contactin 2)
- LRP4 (LDL receptor related protein 4)
- DPP6 (dipeptidyl peptidase like 6)
- KCNAB1 (potassium voltage-gated channel subfamily A regulatory beta subunit 1)
- KCNC1 (potassium voltage-gated channel subfamily C member 1)
- KCNE2 (potassium voltage-gated channel subfamily E regulatory subunit 2)
- CAMP (cathelicidin antimicrobial peptide)
- SCN3A (sodium voltage-gated channel alpha subunit 3)
- KCNA1 (potassium voltage-gated channel subfamily A member 1)
- SCN8A (sodium voltage-gated channel alpha subunit 8)
- NALF2 (NALCN channel auxiliary factor 2)
- AMPH (amphiphysin)
- KCNIP4 (potassium voltage-gated channel interacting protein 4)
- GZMB (granzyme B)
- KCNJ11 (potassium inwardly rectifying channel subfamily J member 11)
- ABCC8 (ATP binding cassette subfamily C member 8)
- BACE1 (beta-secretase 1)
- AQP4 (aquaporin 4)
- CHRNA4 (cholinergic receptor nicotinic alpha 4 subunit)
- HLA-C (major histocompatibility complex, class I, C)

Gene list: potassium channel complex
An ion channel complex through which potassium ions pass. (Gene Ontology, GO_0034705)
